ONECUT2 (one cut homeobox 2)
Homo sapiens, ChEA3 tissue library, breast

Content: genes co-expressed with the factor in samples of this tissue

Co-expressed genes (299):
CTNND2, RP1-142F18.2, HSPD1P14, RP11-40H19.1, SIGLEC7, RNF157, SOX30, SLC16A6P1, ISL2, HROB, OR9M1P, MTCO2P6, OR10J1, RP11-468N14.6, C11orf42, OR2M7, OR2AT2P, RP1-127L4.10, PIGPP2, NRXN1, MTND6P1, AC008173.1, RP11-703P11.1, OR5D3, MIPEPP2,
MIX23P2, RP11-548K12.12, OR4S2, OR7G15P, RPS15AP7, OR4D2, RPA2P2, GAPDHP34, OR10AB1P, OR52Z1, RPS23P1, RP11-432M8.1, CIMIP7, PRSS58, RP11-30P21.2, OR4C50P, OR52H2P, OR13C7, ATG3P1, RTL1, AMELY, FDPSP6, RCVRN, IGLV8OR8-1, OR4C2P,
CTD-2533K21.3, CTD-2620I22.2, RP11-147B8.1, UBQLN3, KCNJ18, RP11-125H8.1, ENO4, TPM3P3, DNAJC19P9, GPR6, RP11-235D19.4, OR2AM1P, OR2S2, RP11-611O2.2, COX6CP2, CFAP65, RP11-308N19.5, RP11-632K21.3, OR7G3, PTTG2, RP11-747I9.1, SLCO3A1, CCDC70, GPR45, OR7E148P,
C16orf90, OR1L6, CCDC60, LHX5, NAB2, AP004289.2, OR11H4, RP11-558F24.2, DUSP26, OR8T1P, RP11-384B12.2, TSKS, CACYBPP1, MT1JP, RP11-548K12.13, RP11-494M8.1, USF2, OR4D1, OR1J1, BMS1P21, OR2T34, RP11-265B8.5, HK2P1, FSHB, RBM17P3,
RBM22P12, OR10J8P, OR10J3, HMX3, DUX4L4, SLC10A4, ABHD17AP4, OR2F1, BTF3P11, OR3A1, CTD-2613O8.1, RP11-560I19.2, OR4D7P, EEF1A1P32, AC006026.9, TAAR8, MAP2K4P1, FAM27E3, RP11-178D12.2, FOXB2, C22orf31, FAM186B, RP11-368M16.10, AC005559.3, RP11-735A19.2,
NDUFS8, KCTD8, CTD-2290P7.1, ASIC5, OR52N4, CAMKV, CYP26A1, OR7C2, GJA8, OR2D2, DNAI1, SYT2, CRYBA1, OR52U1P, OR7A3P, CTD-2270N23.1, RP11-456N14.6, AP1B1P1, GGT7, DLG4, SIGLEC17P, KCNG2, NPM1P10, ZNF736P9Y, HNRNPCP7,
BRD7P2, RP11-452K12.6, HNRNPCP3, MRPS11P1, TRPM3, CACNA1I, RP11-173G21.1, RPL7P34, IFITM5, RPSAP44, CNGA2, C1QL4, RABEPKP1, GTF3AP1, RP11-306K13.1, KDM4E, ADRA1A, AC108938.5, SPRR2B, CH507-210P18.3, AC092573.2, CCL15, CTD-2054N24.1, EEF1A1P33, PGAM1P5,
TTC9B, NYAP1, PGAM2, NDFIP1P1, SOX14, ARMH4, RP11-69L16.5, PITPNM2, TOPAZ1, OR52K3P, NPM1P17, RP11-249L12.1, OR10J2P, ARMC12, KLF7P1, VEZF1P1, SPATC1, BHLHE22, FEZF1, AC115115.4, RP11-6L6.2, CD2BP2, FEV, R3HDM2P2, RP11-973N13.2,
KCNMB2, SSU72L6, PDE11A, KDM3A, OR8C1P, SERTM1, OR52E8, KCNQ4, OR51D1, SAP18P2, ACOD1, CCDC134, TRAV13-2, ZIC5, RP11-341A11.3, PRKACG, OR52E5, WRAP53, GLYATL1B, MTCO1P31, SPRR2F, PABPC1L2A, RP3-348I23.3, ULBP3, IGHV1OR15-9,
OR2AT1P, RP11-358N4.3, AAAS, TM6SF2, RPL7AP6, MTCO1P6, LRFN1, GRIK4, PPP1R2B, AKAP3, GRIN2A, OR2T6, OR11H7, RP11-241F15.5, TCP11X3P, AC012497.2, SIRPAP1, SALL4P1, NAP1L5, RHOH, SLC35H1, NTNG2, PM20D1, TULP1, CHTF8P1,
EEF1A1P42, ATXN7L2, SST, RP11-497J7.1, UNC5CL, OR1E3, PCDHA11, PKDREJ, EEF1A1P27, PAPPA2, ABCF2P1, RP11-134E15.2, RP4-576H24.4, TMEM196, KLF7, OR2T3, SLC9A5, CTD-3162L10.5, GRIN2D, MT1M, LSM7, CA15P2, RP11-401E5.2, PHF2, TARDBPP2,
OR52K2, RBM10, ADAM1B, VSX2, KRT2, ST13P4, DQX1, NTRK3, RP11-347C18.4, KLF16, ELOA3BP, SNAP23P1, RPL7P20, MYBPH, HCFC2, TAF12, CFL1P4, MYLKP1, SCN5A, OR5AP1P, DMAC2, SLC30A10, HNRNPKP4, OR4C6
